Organism: Homo sapiens
Source: ChEA3 tissue library, all tissues
Content: genes co-expressed with the factor in samples of this tissue

Co-expressed genes (300):
RP11-613G13.1 PBX3 SMIM18 NEXMIF RNF152 CCDC90B USP9Y NOVA1 MAGI2 KCNMB2 ENO1P2 SLC17A6 CDH18 RP11-457K10.2 SLITRK5 VDAC2P1 FIGN NREP CALB2 AC016716.1 FER STMN1 RP11-39E3.4 BEX1 RUFY3
FOXA2 KLLN PXYLP1 POTED ZNF414 HMGB1P46 GPR137C ZNF891 PCDHB1 RDH12 NEGR1 RBM22P4 RUNX1T1 SRP14 GSTA4 RP11-278L15.6 NBEA RPGRIP1L ZBTB20 MAP2 CDH9 SNTG1 GPR85 SCHIP1 SSBP2
ANKS1B UBE2V2 PLPPR1 C18orf32 DDX53 RP11-342L8.2 ZNF382 ELAVL2 FAM218A RP11-38O23.4 RP11-456P18.2 MARVELD2 SHOX EBF3 CNTNAP5 GAP43 SHH ZNF568 AL354828.2 GNG2 LYRM2 FRRS1L OLA1P3 MLLT11 CIART
FNBP1L ZNF557 LLNLF-187D8.1 SYT14 ZBTB8B SCN3A TNRC6B BEX5 ATAT1 NEUROD1 OR1F1 XPNPEP3 KB-1980E6.2 BAZ2B BMP2KL ZC2HC1A PKIA NAP1L3 DPP6 TCF23 OTOP2 XKR4 ZNG1F AP000857.2 ZBTB8A
RP11-566K19.12 PDZRN3 ETFB TUBA1A NR4A2 HSP90AA2P SCG3 KCNJ6 GRM1 SUZ12P1 RAB3B GDAP1 CHST5 SLITRK4 ZNF462 NOL4 FAM110B STXBP6 ZNF713 PTPRO CTC-281F24.3 LRFN5 DNER SMIM8 RPS6KL1
BNIP3P4 CRMP1 RP1-34L19.1 PGBD4 IFT22 SCOC RP11-354K4.1 CTD-2521M24.4 USP27X FAM227A MCF2L2 SLC36A4 HECW1 ANKRD36B SPATA17 BEX4 AC002429.5 KIF3A TUBAP2 BTBD8 STMN2 NPAS3 MTND4P30 CADM1 RRAGB
FZD3 KIFAP3 PAK3 NXPH2 CLHC1 SCAPER OSBPL6 MTHFD2P1 VN1R108P ATP6V1G1 GABRA2 ST8SIA2 GUSBP1 DNAJC18 ELOCP33 RP11-307A17.2 ZNF70 TRIM72 RILPL1 CA5A RP11-454P7.1 SKP1 RCOR3 KL SCN2A
SRGAP1 MYEF2 THAP5 CEP41 RAB3C PGAP4 PPIL6 C2orf15 BMPR1B SCG5 SAG RP11-460G11.2 AP4S1 CEP15 RP11-368J22.2 LRRC37A CELF4 ENOX1 AC156455.2 TBCAP2 NYAP2 PCSK2 FABP5P3 FBXL2 BTBD7P1
ZDHHC15 DAAM1 RP11-697E2.9 PPP1R9A TMEM116 CRPPA HCAR1 ZCCHC12 RNF150 SGCE BROX PDE6A NCAM1 SLC60A2P1 RPS6KA6 ELAVL4 PDZD7 ZNF347 PPP5D1P FYB2 MYO3B EFCAB11 PNMA2 ZNF839P1 LINC02210
NTNG1 GRIK2 RPSAP48 RP11-562A8.1 CBLN2 GPALPP1 TAGLN3 ZNF674 RIC3 MAGED4 CNR2 RPS10P2 ASB3 SLC2A11 LHX9 RP11-473P24.2 REEP1 PDHA1P1 GNG3 AC016712.1 CELF5 VN1R76P TBC1D32 DCTN6 UCHL1
NPFFR1 RP11-451F14.1 MARCKSL1P2 RP11-617J18.1 CADPS NHLH2 UGGT2 GPM6A LRRN3 SOX4 FBXO48 DNAL1 GSTO2 PAQR7 KLHL33 C2orf81 CTC-543D15.1 HUNK PIAS2 CEP170 FAM177A1 CXADR RP11-989E6.13 DAW1 AC110926.4
HNRNPA1P54 STOX2 CRX THAP6 PCDH9 ZNF285 C10orf67 SERTAD4 ADAMTS7P4 MAGEH1 SYT4 AC012454.4 CCDC30 CTD-2135J3.4 CDH8 JPT1 C2orf92 NSG1 MRPL42 ANKRD12 TMEM14A ZNF527 ORC4 SRGAP3 PRKN

Transcription factor: FOXP2 (forkhead box P2)
